Gene set: appendix
Species: Homo sapiens
Database: Harmonizome dataset GeneRIF Biological Term Annotations
Description: A narrow blind tube usually about three or four inches (7.6 to 10.2 centimeters) long that extends from the cecum in the lower right-hand part of the abdomen, has much lymphoid wall tissue, normally communicates with the cavity of the cecum, and represents an atrophied terminal part of the cecum.. Organ with organ cavity which is continuous proximally with the cecum and distally terminates in the tip of the appendix. Examples: There is only one appendix. (Experimental Factor Ontology, EFO_0000849)
Set type: biological term
Association: gene-biological term associations from literature-supported statements describing functions of genes
Measurement: association by literature curation

Genes (6):
HTOR, DNTT, CTNNB1, KRAS, SNCA, MMP9
